Set: weight loss
Species: Homo sapiens
Database: Harmonizome dataset HPO Gene-Disease Associations
Description: Reduction inexisting body weight. (Human Phenotype Ontology, HP_0001824)
Link: http://compbio.charite.de/hpoweb/showterm?id=HP:0001824
Set type: phenotype
Association: gene-phenotype associations by mapping disease genes to disease phenotypes
Measurement: association by data aggregation

Genes (108):
AK2, ATM, AVP, BCL2, BCL6, BIRC3, BMPR1A, BRCA1, BRCA2, BRIP1, BTK, C4A, CCND1, CDKL5, COL7A1, CTLA4, CYP24A1, DCTN1, DIS3L2, ECE1, EDN3, EDNRB, EPCAM, ERCC4, EWSR1,
F5, FANCA, FANCB, FANCC, FANCD2, FANCE, FANCF, FANCG, FANCI, FANCL, FANCM, FOXG1, FOXP1, GALT, GATA2, GATA4, GBA1, GDNF, GJB3, GJB4, GNPTAB, H19, HLA-B, HLA-DPB1, HLA-DQB1,
HLA-DRB1, HLCS, HMBS, IL10, IL12B, IL12RB2, IL23R, JAK2, JPH3, KRAS, KRT1, KRT10, L1CAM, LIPA, LMNA, LPIN2, LRRFIP2, MALT1, MECP2, MEFV, MLH1, MLH3, MLX, MPL, MSH2,
MSH6, NME1, NOD2, NRTN, NTNG1, PALB2, PIK3CA, PIK3R1, PMS1, PMS2, POLG, POU6F2, PRKAR1A, PRNP, PRTN3, PTPN22, PTPN3, RAD51C, RET, RHBDF2, RRM2B, SLC39A4, SLX4, SNCA, STAT4,
TET2, TGFBR2, THPO, TLR4, TYMP, VPS13A, WT1, ZMPSTE24
